GO term: acylcarnitine hydrolase activity
Species: Mus musculus
Database: Gene Ontology annotations
Description: Catalysis of the reaction: O-acylcarnitine + H2O = a fatty acid + L-carnitine.
Identifier: GO:0047619
Parent terms: is a carboxylic ester hydrolase activity
Aspect: molecular function
Evidence codes: IDA direct assay; IEA electronic annotation

Genes annotated directly (1):
- Ces2c (carboxylesterase 2C): enables, IDA PMID:12859986; IEA
